Pseudohypoaldosteronism type 1 autosomal dominant
Homo sapiens, Enrichr library Rare Diseases GeneRIF Gene Lists

Set type: genes associated with a disease
Resource: https://www.ncbi.nlm.nih.gov/gene/about-generif

Genes (9):
- CLDN4 (claudin 4)
- KCNJ1 (potassium inwardly rectifying channel subfamily J member 1)
- KLHL3 (kelch like family member 3)
- NR3C2 (nuclear receptor subfamily 3 group C member 2)
- SCNN1A (sodium channel epithelial 1 subunit alpha)
- SGK1 (serum/glucocorticoid regulated kinase 1)
- SLC12A3 (solute carrier family 12 member 3)
- WNK1 (WNK lysine deficient protein kinase 1)
- WNK4 (WNK lysine deficient protein kinase 4)
